PMC10261012-41467 2023 39139 MOESM1 ESM.pdf-7-PDGFRA PDGFRA
Homo sapiens, Enrichr library Rummagene kinases

Study: PMC10261012
Set type: gene sets mined from supplementary tables of open-access papers
Resource: https://rummagene.com/

Genes (15):
CCNE1, EGFR, FGFR3, IGF1R, JAK1, MDM2, NF1, NOTCH1, PGR, PIK3CA, RAD51C, RB1, SDHB, SMAD4, VEGFA
